Oligodendrocyte Precursor Cell, spinal cord
Homo sapiens, Human Reference Atlas ASCT+B tables

Located in: lumbar spinal cord white matter
Organ: spinal cord
References: https://doi.org/10.1016/j.neuron.2023.01.007

Gene markers (1):
- BEST3 (bestrophin 3)
